Organism: Rattus norvegicus
Source: miEAA, miRWalk GO mature

microRNAs (3):
- rno-miR-132-3p
- rno-miR-21-5p
- rno-miR-494-3p

microRNA set: GO0051895 negative regulation of focal adhesion assembly
